Relations of Homo sapiens MIR93 in curated interaction databases, through Pathway Commons

MIR93 interacts with AGO2 (BioGRID) [PMID 29955039]; APOBEC3B (BioGRID) [PMID 28431233]; ATF1 (BioGRID) [PMID 28431233]; C1QBP (BioGRID) [PMID 28431233]; CPSF6 (BioGRID) [PMID 28431233]; CPSF7 (BioGRID) [PMID 28431233]; DARS1 (BioGRID) [PMID 28431233]; DDX1 (BioGRID) [PMID 28431233]; DDX21 (BioGRID) [PMID 28431233]; DDX3X (BioGRID) [PMID 28431233]; DHX36 (BioGRID) [PMID 28431233]; DHX37 (BioGRID) [PMID 28431233]; EDC4 (BioGRID) [PMID 28431233]; EIF2AK2 (BioGRID) [PMID 28431233]; EPRS1 (BioGRID) [PMID 28431233]; FAM98A (BioGRID) [PMID 28431233]; FUS (BioGRID) [PMID 28431233]; G3BP2 (BioGRID) [PMID 28431233]; HARS2 (BioGRID) [PMID 28431233]; HNRNPA0 (BioGRID) [PMID 28431233]; HNRNPA1 (BioGRID) [PMID 28431233]; HNRNPA2B1 (BioGRID) [PMID 28431233]; HNRNPA3 (BioGRID) [PMID 28431233]; HNRNPF (BioGRID) [PMID 28431233]; HNRNPH1 (BioGRID) [PMID 28431233].
MIR93 interacts with HNRNPH2 (BioGRID) [PMID 28431233]; HNRNPH3 (BioGRID) [PMID 28431233]; HNRNPK (BioGRID) [PMID 28431233]; HNRNPL (BioGRID) [PMID 28431233]; HNRNPM (BioGRID) [PMID 28431233]; HNRNPR (BioGRID) [PMID 28431233]; IARS1 (BioGRID) [PMID 28431233]; IGF2BP1 (BioGRID) [PMID 28431233]; IGF2BP2 (BioGRID) [PMID 28431233]; IGF2BP3 (BioGRID) [PMID 28431233]; KARS1 (BioGRID) [PMID 28431233]; KNOP1 (BioGRID) [PMID 28431233]; LARP7 (BioGRID) [PMID 28431233]; LARS1 (BioGRID) [PMID 28431233]; LIN28A (BioGRID) [PMID 28431233]; LIN28B (BioGRID) [PMID 28431233]; LRPPRC (BioGRID) [PMID 28431233]; MARS1 (BioGRID) [PMID 28431233]; MATR3 (BioGRID) [PMID 28431233]; MSI2 (BioGRID) [PMID 28431233]; MYEF2 (BioGRID) [PMID 28431233]; NOL6 (BioGRID) [PMID 28431233]; NONO (BioGRID) [PMID 28431233]; NUDT16L1 (BioGRID) [PMID 28431233]; PDCD11 (BioGRID) [PMID 28431233].
MIR93 interacts with PGAM5 (BioGRID) [PMID 28431233]; PLRG1 (BioGRID) [PMID 28431233]; PTBP1 (BioGRID) [PMID 28431233]; PTBP3 (BioGRID) [PMID 28431233]; PUM1 (BioGRID) [PMID 28431233]; PURA (BioGRID) [PMID 28431233]; QARS1 (BioGRID) [PMID 28431233]; RARS1 (BioGRID) [PMID 28431233]; RBFOX2 (BioGRID) [PMID 28431233]; RBM14 (BioGRID) [PMID 28431233]; RBM14-RBM4 (BioGRID) [PMID 28431233]; RBM4 (BioGRID) [PMID 28431233]; RBMS1 (BioGRID) [PMID 28431233]; RBMS2 (BioGRID) [PMID 28431233]; RTCB (BioGRID) [PMID 28431233]; SF3B1 (BioGRID) [PMID 28431233]; SF3B2 (BioGRID) [PMID 28431233]; SF3B3 (BioGRID) [PMID 28431233]; SF3B4 (BioGRID) [PMID 28431233]; SFPQ (BioGRID) [PMID 28431233]; SPOUT1 (BioGRID) [PMID 28431233]; SUGP2 (BioGRID) [PMID 28431233]; SYMPK (BioGRID) [PMID 28431233]; SYNCRIP (BioGRID) [PMID 28431233]; TAF15 (BioGRID) [PMID 28431233].
MIR93 interacts with TRA2A (BioGRID) [PMID 28431233]; TRA2B (BioGRID) [PMID 28431233]; TRMT1L (BioGRID) [PMID 28431233]; U2SURP (BioGRID) [PMID 28431233]; UPF1 (BioGRID) [PMID 28431233]; UTP20 (BioGRID) [PMID 28431233]; YBX1 (BioGRID) [PMID 28431233]; YBX2 (BioGRID) [PMID 28431233]; YBX3 (BioGRID) [PMID 28431233]; ZNF106 (BioGRID) [PMID 28431233].